Organism: Homo sapiens
Source: Enrichr library GeDiPNet 2023
Set type: genes associated with a disease
Resource: http://gedipnet.bicnirrh.res.in/

Genes (324):
AARS1, ACER3, ACTL6B, ACY1, ADAR, ADAT3, ADK, ADNP, ADPRS, ADSL, AFG2A, AGA, AIFM1, AIMP1, AIMP2, ALG1, ALG11, ALG13, ALG3, AP3B2, AP3D1, ARV1, ASPA, ATN1, ATP6AP2,
ATP6V1A, ATP8A2, ATRX, ATXN7, AUH, B3GALNT2, B3GLCT, BCAP31, BCS1L, BSCL2, C9orf72, CACNA1A, CACNA1B, CAD, CARS2, CC2D1A, CCDC47, CHMP2B, CLIP1, CLN3, CLN6, CLN8, CLPB, CLTC, CNKSR2,
CNTNAP1, COG1, COG4, COG6, COG7, COL18A1, COLGALT1, COQ9, CRADD, CRBN, CTDP1, CTNS, CTSD, CYFIP2, CYP27A1, DARS2, DCPS, DGUOK, DHDDS, DHFR, DHX30, DMPK, DNAJC3, DNAJC6, DNM1,
DNM1L, DNMT1, DPYD, DSE, DYNC1I2, EDC3, EEF1A2, EMC1, EMC1-AS1, EPM2A, EPRS1, ERCC6, ERCC8, EXOSC3, EXOSC9, EZR, FADD, FARS2, FARSB, FBXL4, FBXO31, FERRY3, FGF12, FGFR3, FH,
FLI1, FMN2, FRRS1L, FUCA1, GABRB2, GABRG2, GBA1, GBA2, GDAP2, GJC2, GLB1, GLUL, GM2A, GNAO1, GPHN, GRID2, GRIK2, GRIN1, GRIN2D, GRN, HACE1, HCN1, HECW2, HEPACAM, HNF1B,
HNMT, HNRNPA1, HNRNPA2B1, HRAS, HTRA2, HTT, HUWE1, IBA57, IFIH1, IRF2BPL, ITPA, KANK1, KCNA2, KCNB1, KCNQ2, KCTD7, KDM5B, KIDINS220, KIF1A, KIF1C, KIF7, LAGE3, LHX1, LINS1, LMAN2L,
LYRM7, MAN1B1, MAN2B1, MAPK8IP3, MAPT, MARS2, MBOAT7, MBTPS2, MED23, MED25, METTL23, MFSD8, MLLT1, MOCS1, MOCS2, MOGS, MPDU1, MTR, MTRR, MVK, NAA10, NACC1, NADK2, NAGA, NANS,
NAXD, NAXE, NDST1, NDUFA11, NDUFA2, NDUFA9, NDUFS1, NDUFS2, NDUFV1, NDUFV2, NECAP1, NEUROD2, NFIX, NGLY1, NHLRC1, NHLRC2, NKX6-2, NSUN2, NTRK2, NUP214, NUS1, OSGEP, OSTM1, PARS2, PCCA,
PCCB, PCK1, PCLO, PCYT2, PDHA1, PEX19, PGAP1, PIGC, PIGG, PIGL, PIGN, PIGT, PIGU, PLA2G6, PLK4, PMM2, PODXL, POGZ, POLG, PPP2R2B, PPP3CA, PPT1, PQBP1, PRSS12, PSEN1,
PUF60, PUS3, QARS1, RAB23, RAB3GAP1, RARS1, RARS2, REPS1, RNASEH2A, RNASEH2B, RNASEH2C, RNF216, ROGDI, RSRC1, RTTN, SAMHD1, SARS1, SCN1A, SCN3A, SCN8A, SCN9A, SEPSECS, SERAC1, SERPINI1, SETBP1,
SLC12A5, SLC13A5, SLC17A5, SLC1A2, SLC1A4, SLC25A22, SLC2A1, SLC33A1, SLC35A2, SLC39A14, SLC45A1, SLC5A6, SMG9, SPTAN1, ST3GAL3, STAMBP, STXBP1, SUCLA2, SUCLG1, SUMF1, SYNGAP1, SYNJ1, SZT2, TANGO2, TBC1D24,
TBCK, TCTN3, TDP1, TECPR2, TECR, TGFB1, TIMM50, TK2, TMEM106B, TMPRSS4, TNIK, TOE1, TP53RK, TPP1, TPRKB, TRAF7, TRAK1, TRAPPC11, TRAPPC2L, TRAPPC9, TREM2, TREX1, TRIT1, TRMT5, TTC19,
TUBGCP6, TUSC3, TWNK, TYROBP, UBA5, UCHL1, UFM1, USP9X, VCP, VPS53, WARS2, WASHC4, WDR45, WDR73, WDR81, WFS1, WIPI2, WWOX, YME1L1, YWHAG, ZC3H14, ZC4H2, ZNF335, ZNF592

Gene list: Cerebral Atrophy
